Disease: congenital myasthenic syndrome 15
Species: Mus musculus
Database: Alliance of Genome Resources disease annotations
Description: A congenital myasthenic syndrome characterized by onset of progressive fatigable proximal muscle weakness in childhood that has material basis in compound heterozygous mutation in the ALG14 gene on chromosome 1p21.
Identifier: DOID:0110658
Synonyms: CMS15; CMSWTA; congenital myasthenic syndrome 15 without tubular aggregates; congenital myasthenic syndrome without tubular aggregates
Parent terms: is a autosomal recessive disease; is a congenital myasthenic syndrome
Evidence codes: IEA electronic annotation

Associated genes (1):
- Alg14 (asparagine-linked glycosylation 14): implicated via orthology, IEA based on ALG14 (Hsa)
